Organism: Homo sapiens
Source: Enrichr library Azimuth 2023
Set type: marker genes of a cell type
Resource: https://azimuth.hubmapconsortium.org/

Genes (9):
CD244, CD8A, CD8B, FCRL6, GNLY, LINC01871, LINC02084, XCL1, XCL2

Set: Tonsil-L2-DC Recruiters CD8 T
